Organism: Mus musculus
Source: Alliance of Genome Resources disease annotations
Evidence codes: IEA electronic annotation

Associated genes (8):
- Gh: implicated via orthology, IEA based on GH1 (Hsa), Gh1 (Rno)
- Spag17 (sperm associated antigen 17): implicated via orthology, IEA based on SPAG17 (Hsa)
- Tg (thyroglobulin): implicated via orthology, IEA based on Tg (Rno)
- Sox3 (SRY (sex determining region Y)-box 3): implicated via orthology, IEA based on SOX3 (Hsa)
- Ghr: implicated via orthology, IEA based on GHR (Hsa)
- Ghsr: marker via orthology, IEA based on Ghsr (Rno) | implicated via orthology, IEA based on GHSR (Hsa)
- Igfals (insulin-like growth factor binding protein, acid labile subunit): marker via orthology, IEA based on IGFALS (Hsa)
- Ghrhr: implicated via orthology, IEA based on GHRHR (Hsa), Ghrhr (Rno)

Further genes annotated to more specific terms (4):
Btk, Dna2, Ghrh, Rnpc3

Disease: isolated growth hormone deficiency
A hypopituitarism characterized by abnormally low levels, absence or impaired function of growth hormone in the absence of abnormalities in other pituitary hormones.
Identifier: DOID:0060870
Synonyms: congenital IGHD; congenital isolated GH deficiency; congenital isolated growth hormone deficiency; familial isolated growth hormone deficiency; Growth Hormone Deficiency Dwarfism; Hypophysial Dwarf
Parent terms: is a Dwarfism; is a Endocrine Bone Diseases; is a hypopituitarism
Child terms with annotated genes: isolated growth hormone deficiency type II (1); isolated growth hormone deficiency type IA (3); isolated growth hormone deficiency type IB (2); isolated growth hormone deficiency type III (1); combined or isolated pituitary growth hormone deficiency 7 (1)
